# adult deutocerebrum

Organism: Drosophila melanogaster
Source: FlyBase phenotype annotations (phenotypic class, or the anatomical structure affected)

Deutocerebrum of the adult brain. Substantial portions are below the level of the esophagus (Ito et al., 2014).

Genes whose perturbation gives this phenotype (1):
- sws (swiss cheese): sws<1> PMID:31780887

Further genes annotated to more specific terms (36):
- acj6 (abnormal chemosensory jump 6)
- Atg1 (Autophagy-related 1)
- Bacc (Bacchus)
- CadN (Cadherin-N)
- CG8004 (uncharacterized protein)
- Chi (Chip)
- ct (cut)
- dati (datilografo)
- dock (dreadlocks)
- drl (derailed)
- Drl-2 (Derailed 2)
- drpr (draper)
- Dscam1 (Down syndrome cell adhesion molecule 1)
- fru (fruitless)
- gig (gigas)
- GluClalpha (Glutamate-gated chloride channel subunit alpha)
- Ir64a (Ionotropic receptor 64a)
- Ir76b (Ionotropic receptor 76b)
- kug (kugelei)
- lwr (lesswright)
- lz (lozenge)
- mam (mastermind)
- milt (milton)
- msi (musashi)
- Nrg (Neuroglian)
- nub (nubbin)
- Pink1 (PTEN-induced putative kinase 1)
- PRL-1 (PRL-1 phosphatase)
- robo2 (roundabout 2)
- robo3 (roundabout 3)
- Sumo (Small ubiquitin like modifier)
- TkR99D (Tachykinin-like receptor at 99D)
- tup (tailup)
- velo (veloren)
- vvl (ventral veins lacking)
- Wnt5 (Wnt oncogene analog 5)

Identifier: FBbt:00007146
Synonyms: adult deuterocerebrum
Parent terms: is a deutocerebrum; is a adult neuromere; part of adult antennal segment; part of adult cerebrum
Child terms with annotated genes: adult antennal lobe commissure (3); adult antennal lobe (36)
